GO term: calcium-independent cell-cell adhesion
Species: Sus scrofa
Database: Gene Ontology annotations
Description: The attachment of one cell to another cell via adhesion molecules that do not require the presence of calcium for the interaction.
Identifier: GO:0016338
Parent terms: is a cell-cell adhesion
Aspect: biological process
Evidence codes: IBA biological aspect of ancestor; IEA electronic annotation

Genes annotated directly (1):
- CLDN1 (claudin 1): involved in, IBA; IEA
